Organism: Mus musculus
Source: CellMarker 2.0
Tissue: Embryo
Condition: normal

Marker genes (2):
- Pecam1 (platelet/endothelial cell adhesion molecule 1): experiment (PMID 31231025)
- Cdh5 (cadherin 5): experiment (PMID 31231025)

Cell type: Pre-hematopoietic stem cell, Embryo
Papers: Hemogenic Endothelial Cells Can Transition to Hematopoietic Stem Cells through a B-1 Lymphocyte-Biased State during Maturation in the Mouse Embryo. Stem cell reports 2019 (PMID 31231025)
